# MutLalpha complex

Organism: Aspergillus nidulans FGSC A4
Source: Gene Ontology annotations
Aspect: cellular component
Evidence codes: IBA biological aspect of ancestor

A heterodimer involved in the recognition of base-base and small insertion/deletion mismatches. In human the complex consists of two subunits, MLH1 and PMS2.

Genes annotated directly (3):
- ANIA_01564 (putative DNA mismatch repair protein): part of, IBA
- ANIA_00126 (mismatch repair ATPase MLH1): part of, IBA
- ANIA_06316 (ATP-binding mismatch repair protein PMS1): part of, IBA

Identifier: GO:0032389
Synonyms: MLH1/PMS2 complex; MutL-alpha complex
Parent terms: is a mismatch repair complex; is a nuclear protein-containing complex
